Decreased Response Of Heart To Induced Stress MP:0004486
Mus musculus, Enrichr library MGI Mammalian Phenotype Level 4 2024

Set type: genes associated with a phenotype
Resource: http://www.informatics.jax.org/

Genes (34):
- Klf5 (Kruppel-like transcription factor 5)
- Camta2 (calmodulin binding transcription activator 2)
- Atp5if1 (ATP synthase inhibitory factor subunit 1)
- Ednrb (endothelin receptor type B)
- Fhl1 (four and a half LIM domains 1)
- Rps6ka2 (ribosomal protein S6 kinase A2)
- Slc9a1 (solute carrier family 9 (sodium/hydrogen exchanger), member 1)
- Hint1 (histidine triad nucleotide binding protein 1)
- Ppp3cb (protein phosphatase 3, catalytic subunit, beta isoform)
- Mir22 (microRNA 22)
- Dyrk1b (dual-specificity tyrosine phosphorylation regulated kinase 1b)
- Jund (jun D proto-oncogene, AP-1 transcription factor subunit)
- Pde9a (phosphodiesterase 9A)
- Rcan1 (regulator of calcineurin 1)
- Tlr4 (toll-like receptor 4)
- Cpxm2 (carboxypeptidase X, M14 family member 2)
- Gata4 (GATA binding protein 4)
- Map3k5 (mitogen-activated protein kinase kinase kinase 5)
- Acp1 (acid phosphatase 1, soluble)
- Map3k2 (mitogen-activated protein kinase kinase kinase 2)
- Cavin4 (caveolae associated 4)
- Plau (plasminogen activator, urokinase)
- Maoa (monoamine oxidase A)
- Grk5 (G protein-coupled receptor kinase 5)
- Txndc5 (thioredoxin domain containing 5)
- Camk2d (calcium/calmodulin-dependent protein kinase II, delta)
- Dusp8 (dual specificity phosphatase 8)
- Agtr2 (angiotensin II receptor, type 2)
- Prkca (protein kinase C, alpha)
- Dusp6 (dual specificity phosphatase 6)
- Csrp3 (cysteine and glycine-rich protein 3)
- Ryr2 (ryanodine receptor 2, cardiac)
- Trim10 (tripartite motif-containing 10)
- Nfatc3 (nuclear factor of activated T cells, cytoplasmic, calcineurin dependent 3)
